Organism: Homo sapiens
Source: Harmonizome dataset ENCODE Transcription Factor Targets (part 1 of 4)
Set type: transcription factor
Association: target gene-transcription factor associations by binding of transcription factor near transcription start site of gene
Measurement: transcription factor DNA-binding by ChIP-seq

Genes (10902):
A2ML1, A4GALT, AAAS, AACS, AADACL3, AADAT, AAGAB, AAK1, AAMDC, AAR2, AARD, AARS1, AARS2, AASDH, AASDHPPT, AATF, ABAT, ABCA1, ABCA11P, ABCA15P, ABCA17P, ABCA3, ABCA5, ABCB10, ABCB6,
ABCB8, ABCC1, ABCC10, ABCC4, ABCC5, ABCC8, ABCD2, ABCD3, ABCD4, ABCE1, ABCF3, ABCG2, ABCG4, ABHD1, ABHD10, ABHD11, ABHD12, ABHD12B, ABHD13, ABHD14A, ABHD14A-ACY1, ABHD14B, ABHD15, ABHD16B, ABHD17A,
ABHD17B, ABHD17C, ABHD18, ABHD2, ABHD3, ABHD4, ABHD5, ABHD6, ABHD8, ABI1, ABI2, ABITRAM, ABL1, ABL2, ABLIM3, ABO, ABR, ABRACL, ABRAXAS1, ABRAXAS2, ABT1, ABTB1, ABTB2, ABTB3, ACAA1,
ACAA2, ACACA, ACAD10, ACAD11, ACAD8, ACAD9, ACADL, ACADM, ACADS, ACADSB, ACAP2, ACAT1, ACAT2, ACBD3, ACBD5, ACBD6, ACBD7, ACCS, ACD, ACER2, ACIN1, ACO1, ACO2, ACOT1, ACOT12,
ACOT13, ACOT7, ACOT8, ACOT9, ACOX1, ACOX3, ACP1, ACP2, ACP5, ACP6, ACRBP, ACRV1, ACSF2, ACSF3, ACSL3, ACSL6, ACSM3, ACSS1, ACSS2, ACSS3, ACTA1, ACTA2, ACTC1, ACTG1, ACTL10,
ACTL6A, ACTL6B, ACTMAP, ACTN3, ACTR10, ACTR1A, ACTR1B, ACTR2, ACTR3, ACTR3B, ACTR3C, ACTR6, ACTR8, ACTRT3, ACVR1, ACVR1B, ACVR1C, ACVR2B, ACY1, ACYP1, ACYP2, ADAM10, ADAM11, ADAM12, ADAM15,
ADAM17, ADAM1A, ADAM22, ADAM23, ADAM28, ADAM8, ADAM9, ADAMTS1, ADAMTS10, ADAMTS14, ADAMTS15, ADAMTS16, ADAMTS17, ADAMTS18, ADAMTS19, ADAMTS20, ADAMTS3, ADAMTS5, ADAMTS6, ADAMTS7, ADAMTS8, ADAMTS9, ADAMTS9-AS2, ADAMTSL1, ADAMTSL3,
ADAMTSL4, ADAMTSL5, ADARB1, ADARB2, ADAT1, ADAT2, ADAT3, ADCK1, ADCK2, ADCK5, ADCY10, ADCY3, ADCY4, ADCY5, ADCY8, ADCY9, ADCYAP1, ADD1, ADD2, ADGRA2, ADGRA3, ADGRB2, ADGRB3, ADGRD2, ADGRE5,
ADGRF3, ADGRG3, ADGRG5, ADGRG6, ADGRL1, ADGRL2, ADGRL4, ADGRV1, ADH5, ADHFE1, ADI1, ADIG, ADIPOR1, ADIPOR2, ADIRF, ADISSP, ADK, ADM, ADM5, ADNP, ADNP2, ADO, ADORA1, ADORA2A-AS1, ADORA2B,
ADPGK, ADPRH, ADPRHL1, ADPRM, ADRA1A, ADRA1B, ADRA2A, ADRA2B, ADRA2C, ADRB1, ADRB3, ADRM1, ADSL, ADSS1, ADSS2, ADTRP, AEBP2, AEN, AFAP1, AFAP1L1, AFDN, AFDN-DT, AFF1, AFF2, AFF4,
AFG1L, AFG2A, AFG2B, AFG3L1P, AFG3L2, AFMID, AFTPH, AGA, AGAP11, AGAP3, AGAP7P, AGBL2, AGBL5, AGGF1, AGK, AGL, AGMAT, AGO1, AGO2, AGO3, AGO4, AGPAT1, AGPAT2, AGPAT3, AGPAT4,
AGPAT4-IT1, AGPAT5, AGPS, AGTPBP1, AGTR1, AHCTF1, AHCY, AHCYL1, AHCYL2, AHI1, AHI1-DT, AHNAK2, AHR, AHSA1, AHSA2P, AHSG, AHSP, AIDA, AIFM1, AIFM2, AIG1, AIMP1, AIMP2, AIRIM, AJAP1,
AK2, AK3, AK5, AK7, AK8, AK9, AKAIN1, AKAP10, AKAP11, AKAP12, AKAP13, AKAP5, AKAP6, AKAP7, AKAP8, AKAP8L, AKAP9, AKIP1, AKIRIN1, AKIRIN2, AKR1A1, AKR1B1, AKR1B10, AKR1B15, AKR1D1,
AKT1, AKT2, AKT3, AKTIP, ALAD, ALAS1, ALCAM, ALDH16A1, ALDH1A2, ALDH1A3, ALDH1B1, ALDH1L1, ALDH1L2, ALDH2, ALDH3A1, ALDH3A2, ALDH5A1, ALDH6A1, ALDH7A1, ALDH9A1, ALDOA, ALG1, ALG10, ALG11, ALG14,
ALG2, ALG3, ALG5, ALG6, ALG8, ALG9, ALKAL1, ALKBH1, ALKBH2, ALKBH3, ALKBH4, ALKBH5, ALKBH6, ALKBH7, ALKBH8, ALMS1, ALOX12, ALOX15, ALOXE3, ALS2, ALX1, ALX3, ALX4, AMACR, AMBP,
AMD1, AMDHD1, AMDHD2, AMER1, AMER2, AMFR, AMHR2, AMIGO3, AMN, AMN1, AMOT, AMOTL1, AMPD3, AMPH, AMT, AMZ2, AMZ2P1, ANAPC1, ANAPC10, ANAPC13, ANAPC15, ANAPC16, ANAPC4, ANAPC5, ANAPC7,
ANG, ANGEL1, ANGEL2, ANGPT1, ANGPTL1, ANGPTL4, ANGPTL5, ANGPTL8, ANK1, ANK2, ANKAR, ANKDD1A, ANKH, ANKHD1, ANKHD1-EIF4EBP3, ANKIB1, ANKK1, ANKLE1, ANKMY2, ANKRA2, ANKRD1, ANKRD10, ANKRD11, ANKRD12, ANKRD13A,
ANKRD13B, ANKRD13C, ANKRD13C-DT, ANKRD13D, ANKRD17, ANKRD18A, ANKRD18B, ANKRD18DP, ANKRD19P, ANKRD2, ANKRD24, ANKRD26, ANKRD27, ANKRD28, ANKRD29, ANKRD30BL, ANKRD31, ANKRD33B, ANKRD34A, ANKRD34B, ANKRD34C, ANKRD35, ANKRD36, ANKRD36BP2, ANKRD37,
ANKRD40, ANKRD42, ANKRD44, ANKRD45, ANKRD46, ANKRD49, ANKRD50, ANKRD52, ANKRD53, ANKRD54, ANKRD9, ANKS1A, ANKS3, ANKZF1, ANLN, ANO2, ANO3, ANO4, ANO5, ANO6, ANO8, ANOS1, ANP32A, ANP32B, ANP32E,
ANPEP, ANTKMT, ANTXR1, ANTXR2, ANXA1, ANXA11, ANXA2, ANXA2P2, ANXA2R, ANXA3, ANXA4, ANXA5, ANXA6, ANXA7, ANXA9, AOPEP, AOX1, AP1AR, AP1B1, AP1B1P1, AP1G1, AP1G2, AP1M1, AP1S2, AP1S3,
AP2A1, AP2A2, AP2B1, AP2M1, AP2S1, AP3B1, AP3B2, AP3D1, AP3M1, AP3M2, AP3S1, AP3S2, AP4B1, AP4E1, AP4M1, AP4S1, AP5M1, AP5S1, AP5Z1, APAF1, APBA1, APBA2, APBA3, APBB2, APBB3,
APC, APC2, APCDD1, APCDD1L, APEH, APEX1, APEX2, APH1B, API5, APIP, APLF, APLP2, APMAP, APOA1, APOA5, APOB, APOBEC2, APOBEC3H, APOE, APOL6, APOM, APOO, APP, APPBP2, APPL1,
APPL2, APRT, APTX, AQP11, AQP3, AQP4-AS1, AQR, AR, ARAP2, ARCN1, AREL1, ARF3, ARF4, ARF5, ARF6, ARFGAP2, ARFGEF1, ARFGEF2, ARFGEF3, ARFIP1, ARFIP2, ARFRP1, ARG2, ARGLU1, ARHGAP1,
ARHGAP10, ARHGAP12, ARHGAP17, ARHGAP18, ARHGAP19, ARHGAP19-SLIT1, ARHGAP21, ARHGAP22, ARHGAP24, ARHGAP31, ARHGAP4, ARHGAP40, ARHGAP42, ARHGAP45, ARHGAP5, ARHGAP5-AS1, ARHGAP6, ARHGAP8, ARHGAP9, ARHGDIA, ARHGEF1, ARHGEF11, ARHGEF12, ARHGEF17, ARHGEF2,
ARHGEF25, ARHGEF26, ARHGEF26-AS1, ARHGEF28, ARHGEF37, ARHGEF40, ARHGEF7, ARID1A, ARID1B, ARID2, ARID3A, ARID3B, ARID4A, ARID4B, ARID5A, ARID5B, ARIH1, ARIH2, ARIH2OS, ARK2N, ARL1, ARL10, ARL11, ARL13B, ARL14EP,
ARL15, ARL2, ARL2-SNX15, ARL2BP, ARL3, ARL4A, ARL5A, ARL5B, ARL5C, ARL6, ARL6IP1, ARL6IP4, ARL6IP5, ARL6IP6, ARL8A, ARL8B, ARL9, ARMC10, ARMC12, ARMC2, ARMC3, ARMC5, ARMC6, ARMC7, ARMC8,
ARMC9, ARMCX3, ARMCX5, ARMCX5-GPRASP2, ARMCX6, ARMH1, ARMH3, ARMH4, ARNT, ARNT2, ARPC1A, ARPC3, ARPC4, ARPC4-TTLL3, ARPC5, ARPC5L, ARPIN, ARPIN-AP3S2, ARPP19, ARR3, ARRB2, ARRDC1-AS1, ARRDC2, ARRDC3, ARRDC4,
ARSA, ARSI, ARSJ, ARSK, ART3, ART5, ARTN, ARV1, AS3MT, ASAH1, ASAH2B, ASAP1, ASAP1-IT1, ASAP2, ASAP3, ASB1, ASB16, ASB16-AS1, ASB6, ASB7, ASB8, ASCC1, ASCC3, ASCL1, ASCL4,
ASF1A, ASF1B, ASGR1, ASH1L, ASH2L, ASIC1, ASIC2, ASMT, ASMTL-AS1, ASNS, ASNSD1, ASPDH, ASPH, ASPN, ASPRV1, ASRGL1, ASTE1, ASTN1, ASXL1, ASXL2, ATAD1, ATAD2, ATAD2B, ATAD5, ATE1,
ATF1, ATF2, ATF4, ATF5, ATF6, ATF6B, ATF7, ATF7IP, ATF7IP2, ATG10, ATG101, ATG12, ATG13, ATG14, ATG16L1, ATG2A, ATG2B, ATG3, ATG4A, ATG4B, ATG4C, ATG4D, ATG5, ATG7, ATG9A,
ATIC, ATL1, ATL2, ATL3, ATM, ATMIN, ATN1, ATOH1, ATOH7, ATOSA, ATOX1, ATP10A, ATP10D, ATP11A, ATP11B, ATP11C, ATP12A, ATP13A1, ATP13A2, ATP13A4, ATP1A1-AS1, ATP1B2, ATP1B3, ATP2A1, ATP2A2,
ATP2A3, ATP2B4, ATP2C1, ATP5F1A, ATP5F1B, ATP5F1C, ATP5F1D, ATP5F1E, ATP5IF1, ATP5MC1, ATP5MC2, ATP5MC3, ATP5ME, ATP5MF, ATP5MF-PTCD1, ATP5MG, ATP5MJ, ATP5PB, ATP5PD, ATP5PF, ATP5PO, ATP6V0A1, ATP6V0A2, ATP6V0A4, ATP6V0B,
ATP6V0CP3, ATP6V0D1, ATP6V0E1, ATP6V0E2, ATP6V1A, ATP6V1C1, ATP6V1D, ATP6V1E1, ATP6V1E2, ATP6V1F, ATP6V1G1, ATP6V1G2, ATP6V1H, ATP7A, ATP7B, ATP8A1, ATP8A2, ATP8B1, ATP8B2, ATP8B3, ATP8B5P, ATP9A, ATP9B, ATPAF1, ATPSCKMT,
ATR, ATRAID, ATRN, ATRNL1, ATRX, ATXN1, ATXN10, ATXN1L, ATXN2, ATXN2L, ATXN3, ATXN7L1, ATXN7L2, ATXN7L3B, ATXN8OS, AUH, AUNIP, AUP1, AURKA, AURKB, AUTS2, AVEN, AVIL, AVL9, AVPI1,
AVPR1A, AVPR1B, AXL, AZGP1, AZI2, AZIN1, B2M, B3GALNT1, B3GALNT2, B3GALT1, B3GALT4, B3GALT5-AS1, B3GAT1, B3GAT2, B3GAT3, B3GLCT, B3GNT1, B3GNT2, B3GNT3, B3GNT4, B3GNT5, B3GNT8, B4GALNT1, B4GALT1, B4GALT3,
B4GALT4, B4GALT5, B4GALT6, B9D1, B9D2, BAALC, BAALC-AS2, BABAM2, BACC1, BACE2, BACH1, BAD, BAG1, BAG2, BAG4, BAG5, BAGE, BAGE2, BAGE3, BAGE4, BAGE5, BAHD1, BAIAP2L1, BAIAP2L2, BAK1,
BAMBI, BANF1, BANK1, BANP, BAP1, BARD1, BARX1, BARX2, BATF2, BATF3, BAX, BAZ1A, BAZ1B, BAZ2A, BAZ2B, BBC3, BBIP1, BBLN, BBOF1, BBS1, BBS10, BBS12, BBS2, BBS4, BBS5,
BBS7, BBS9, BBX, BCAM, BCAN, BCAP29, BCAR3, BCAS1, BCAS2, BCAS3, BCAS4, BCAT1, BCAT2, BCCIP, BCDIN3D, BCHE, BCKDHB, BCKDK, BCL10, BCL11A, BCL2, BCL2L1, BCL2L11, BCL2L12, BCL2L13,
BCL2L2, BCL2L2-PABPN1, BCL3, BCL6, BCL7B, BCL7C, BCL9, BCL9L, BCLAF1, BCORP1, BCR, BCRP2, BCS1L, BDH1, BDH2, BDKRB2, BDNF, BDP1, BEND3, BEND4, BEND6, BEST2, BEST4, BET1, BET1L,
BEX3, BFAR, BHLHA9, BHLHE22, BHLHE23, BHLHE41, BICC1, BICD1, BICD2, BICDL3P, BICRA, BICRAL, BID, BIK, BIN1, BIRC2, BIRC3, BIRC6, BIRC7, BIVM, BLCAP, BLID, BLM, BLOC1S2, BLOC1S3,
BLOC1S4, BLOC1S5, BLOC1S5-TXNDC5, BLOC1S6, BLTP2, BLVRA, BLVRB, BLZF1, BMAL1, BMF, BMP2, BMP2K, BMP3, BMP6, BMP7, BMP8A, BMP8B, BMPER, BMPR1A, BMPR1B, BMPR2, BMS1, BMS1P4, BNC1, BNC2,
BNIP1, BNIP2, BNIP3L, BOC, BOD1L1, BOLA1, BORA, BORCS5, BORCS6, BORCS7, BORCS7-ASMT, BORCS8, BORCS8-MEF2B, BPHL, BPI, BPIFB2, BPIFB6, BPNT1, BPTF, BRAF, BRAP, BRAT1, BRCA1, BRCA2, BRCC3,
BRD1, BRD10, BRD8, BRD9, BRF1, BRF2, BRI3BP, BRICD5, BRINP1, BRINP2, BRINP3, BRIP1, BRIX1, BRK1, BRME1, BRMS1, BRMS1L, BROX, BRPF1, BRPF3, BRWD1, BRWD1-AS1, BRWD3, BSCL2, BSDC1,
BSG, BSN, BSN-DT, BSND, BSPRY, BST2, BSX, BTAF1, BTBD1, BTBD10, BTBD17, BTBD18, BTBD3, BTBD6, BTBD8, BTBD9, BTC, BTD, BTF3, BTF3L4, BTG1, BTG2, BTG3, BTG4, BTN2A3P,
BTN3A1, BTNL9, BTRC, BUB1, BUB1B, BUB3, BUD13, BUD31, BZW1, BZW2, C10orf55, C10orf71, C10orf88, C10orf95, C11ORF48, C11orf52, C11orf58, C11orf65, C11orf68, C11orf71, C11orf86, C11orf87, C11orf91, C12orf42, C12orf56,
C12orf57, C12orf60, C12orf75, C14orf119, C14orf132, C14orf39, C14orf93, C15orf32, C15orf40, C15orf61, C16orf46, C16orf95, C17orf100, C17orf107, C17orf58, C17orf75, C18ORF21, C18orf32, C18orf54, C19orf25, C19orf33, C19orf44, C19orf47, C19orf48P, C19orf53,
C1D, C1GALT1, C1GALT1C1, C1orf115, C1orf116, C1orf122, C1orf174, C1orf198, C1orf21, C1orf216, C1orf220, C1orf50, C1orf52, C1orf53, C1orf56, C1orf74, C1orf87, C1QBP, C1QL1, C1QL2, C1QL3, C1QL4, C1QTNF5, C1QTNF6, C1R,
C1RL, C1RL-AS1, C20orf203, C20orf96, C21orf91, C22orf15, C22orf23, C22orf39, C22orf46P, C2CD2, C2CD3, C2CD4A, C2CD4B, C2CD4C, C2CD5, C2orf15, C2orf42, C2orf68, C2orf69, C3, C3orf18, C3orf38, C3orf52, C3orf62, C3orf70,
C3orf80, C4orf33, C4orf36, C4orf46, C5AR2, C5orf15, C5orf22, C5orf24, C5orf34, C5orf63, C6orf120, C6orf132, C6orf141, C6orf62, C6orf89, C7orf25, C7orf33, C7orf57, C8orf34, C8orf44, C8orf44-SGK3, C8orf76, C9orf153, C9orf40, C9orf43,
C9orf72, C9orf78, C9orf85, CA11, CA12, CA13, CA2, CA3, CA4, CA5B, CA5BP1, CA6, CA7, CA8, CAAP1, CAB39, CAB39L, CABCOCO1, CABIN1, CABP1, CABYR, CACNA1A, CACNA1E, CACNA1G, CACNA2D1,
CACNA2D4, CACNB1, CACNB2, CACNB3, CACNB4, CACNG3, CACTIN, CACUL1, CACYBP, CAD, CADM1, CADPS, CADPS2, CAGE1, CAHM, CALB1, CALCB, CALCOCO1, CALCOCO2, CALCRL, CALD1, CALHM2, CALM1, CALM2, CALM3,
CALR3, CALU, CAMK1, CAMK1D, CAMK2D, CAMK2G, CAMK2N1, CAMK2N2, CAMK4, CAMKK1, CAMKK2, CAMKMT, CAMKV, CAMLG, CAMSAP1, CAMSAP2, CAMTA1, CAMTA2, CAND1, CAND2, CANT1, CANX, CAP1, CAP2, CAPG,
CAPN1, CAPN10, CAPN11, CAPN13, CAPN15, CAPN7, CAPN9, CAPNS1, CAPRIN1, CAPRIN2, CAPS, CAPS2, CAPZA1, CAPZA2, CARD19, CARD8, CARD8-AS1, CARF, CARHSP1, CARINH, CARMN, CARNMT1, CARS2, CASC15, CASC2,
CASD1, CASK, CASP10, CASP2, CASP3, CASP6, CASP7, CASP8, CASP8AP2, CASP9, CASR, CAST, CASTOR1, CASZ1, CAT, CATIP, CATSPER2P1, CATSPERD, CATSPERE, CATSPERG, CATSPERZ, CAV1, CAV2, CAVIN1, CAVIN3,
CBFA2T2, CBFB, CBLL1, CBR1, CBR3, CBR4, CBX1, CBX3, CBX3P2, CBX4, CBX5, CBY1, CBY3, CC2D1A, CC2D1B, CC2D2A, CC2D2B, CCAR1, CCAR2, CCBE1, CCDC102A, CCDC102B, CCDC106, CCDC107, CCDC110,
CCDC12, CCDC120, CCDC121, CCDC122, CCDC124, CCDC126, CCDC127, CCDC13, CCDC134, CCDC136, CCDC137, CCDC138, CCDC14, CCDC140, CCDC142, CCDC144BP, CCDC148, CCDC15, CCDC150, CCDC157, CCDC159, CCDC163, CCDC167, CCDC169, CCDC169-SOHLH2,
CCDC170, CCDC171, CCDC172, CCDC174, CCDC177, CCDC178, CCDC18, CCDC180, CCDC183, CCDC184, CCDC186, CCDC191, CCDC24, CCDC25, CCDC28A, CCDC28B, CCDC32, CCDC34, CCDC38, CCDC39, CCDC42, CCDC43, CCDC47, CCDC50, CCDC57,
CCDC59, CCDC6, CCDC62, CCDC66, CCDC69, CCDC7, CCDC71L, CCDC77, CCDC8, CCDC80, CCDC81, CCDC82, CCDC83, CCDC85A, CCDC85B, CCDC85C, CCDC86, CCDC87, CCDC88A, CCDC88B, CCDC88C, CCDC90B, CCDC92, CCDC93, CCDC97,
CCER1, CCKBR, CCL19, CCL2, CCM2, CCN1, CCN2, CCN3, CCNA1, CCNA2, CCNB1, CCNB1IP1, CCNC, CCND1, CCND3, CCNDBP1, CCNE1, CCNE2, CCNF, CCNG1, CCNG2, CCNH, CCNI, CCNJ, CCNK,
CCNL1, CCNL2, CCNO, CCNQ, CCNT1, CCNT2, CCNYL1, CCP110, CCPG1, CCR1, CCR5, CCRL2, CCS, CCSAP, CCSER1, CCT2, CCT3, CCT4, CCT5, CCT6A, CCT6A2P, CCT6B, CCT7, CCT8L2, CD109,
CD151, CD164, CD1D, CD200, CD209, CD24, CD247, CD274, CD276, CD2AP, CD2BP2, CD300A, CD300LG, CD302, CD320, CD34, CD38, CD3D, CD44, CD46, CD47, CD52, CD55, CD58, CD59,
CD63, CD68, CD70, CD72, CD79B, CD8A, CD9, CD99P1, CDADC1, CDC123, CDC14A, CDC14B, CDC16, CDC20, CDC20B, CDC23, CDC25A, CDC25C, CDC26, CDC27, CDC34, CDC37, CDC37L1, CDC40, CDC42,
CDC42BPA, CDC42BPG, CDC42EP1, CDC42EP2, CDC42EP3, CDC42EP4, CDC42SE2, CDC45, CDC50A, CDC50B, CDC5L, CDC6, CDC7, CDC73, CDCA2, CDCA3, CDCA4, CDCA5, CDCA7, CDCA7L, CDCA8, CDCP1, CDH1, CDH10, CDH11,
CDH12, CDH13, CDH2, CDH23, CDH3, CDH6, CDH7, CDH8, CDH9, CDHR1, CDHR5, CDIN1, CDIP1, CDIPT, CDK1, CDK12, CDK13, CDK14, CDK17, CDK19, CDK2, CDK20, CDK2AP2, CDK4, CDK5R1,
CDK5RAP1, CDK5RAP2, CDK5RAP3, CDK6, CDK7, CDK8, CDK9, CDKAL1, CDKL1, CDKL2, CDKL3, CDKL4, CDKN2A, CDKN2A-AS1, CDKN2AIP, CDKN2B, CDKN2B-AS1, CDKN2C, CDKN2D, CDKN3, CDNF, CDO1, CDPF1, CDR2L, CDRT7,
CDS1, CDV3, CDX2, CDX4, CEACAM1, CEBPA, CEBPD, CEBPE, CEBPZ, CECR3, CELA2B, CELF1, CELF6, CELSR1, CELSR3, CEMIP, CEMIP2, CEMP1, CENATAC, CEND1, CENPA, CENPB, CENPBD1P, CENPE, CENPF,
CENPH, CENPK, CENPL, CENPM, CENPN, CENPO, CENPP, CENPQ, CENPS, CENPS-CORT, CENPT, CENPU, CENPV, CEP104, CEP112, CEP120, CEP126, CEP131, CEP135, CEP15, CEP162, CEP170, CEP170B, CEP19, CEP192,
CEP20, CEP250, CEP290, CEP295, CEP350, CEP41, CEP43, CEP44, CEP57, CEP57L1, CEP63, CEP70, CEP76, CEP78, CEP83, CEP85, CEP85L, CEP95, CEP97, CEPT1, CER1, CERCAM, CERKL, CERS2, CERS4,
CERS5, CERT1, CES3, CETN2, CETN3, CETN4P, CFAP100, CFAP126, CFAP141, CFAP161, CFAP184, CFAP20, CFAP206, CFAP210, CFAP221, CFAP263, CFAP276, CFAP298, CFAP299, CFAP300, CFAP36, CFAP410, CFAP418, CFAP45, CFAP52,
CFAP53, CFAP58, CFAP68, CFAP69, CFAP77, CFAP91, CFAP95, CFAP97, CFAP97D1, CFDP1, CFH, CFI, CFL1, CFL1P1, CFL2, CFLAR, CFLAR-AS1, CFTR, CGAS, CGGBP1, CGREF1, CGRRF1, CH25H, CHAC2, CHAD,
CHAF1A, CHAF1B, CHAT, CHCHD1, CHCHD10, CHCHD2, CHCHD3, CHCHD4, CHCHD5, CHCHD6, CHCHD7, CHCT1, CHD1L, CHD2, CHD3, CHD4, CHD5, CHD6, CHD8, CHD9, CHDH, CHEK1, CHEK2, CHERP, CHFR,
CHGB, CHI3L1, CHIC1, CHIC2, CHKA, CHKB, CHKB-CPT1B, CHMP1B, CHMP2A, CHMP2B, CHMP3, CHMP4A, CHMP4B, CHMP4C, CHMP5, CHMP7, CHN2, CHORDC1, CHP1, CHPF, CHPT1, CHRAC1, CHRDL1, CHRM1, CHRM2,
CHRM4, CHRNA10, CHRNA3, CHRNA4, CHRNA5, CHRNA7, CHRNA9, CHRNB4, CHST11, CHST12, CHST14, CHST2, CHST3, CHST4, CHST5, CHST6, CHST7, CHST8, CHSY1, CHSY3, CHTF8, CHTOP, CHURC1, CHURC1-FNTB, CIAO1,
CIAO2A, CIAO3, CIAPIN1, CIART, CIB1, CIBAR1, CIBAR1-DT, CIC, CIDEA, CIDEC, CIDECP1, CILK1, CILP, CILP2, CIMAP1C, CIMAP3, CIMIP4, CIMIP5, CIMIP6, CINP, CIP2A, CIPC, CIRSR, CISD1, CISD2,
CISD3, CISH, CIT, CITED2, CITED4, CIZ1, CKAP2, CKAP5, CKB, CKLF, CKLF-CMTM1, CKM, CKS1B, CKS2, CLASP1, CLASP2, CLCC1, CLCN2, CLCN3, CLCN4, CLCN5, CLCN6, CLCN7, CLDN1, CLDN11,
CLDN12, CLDN19, CLDN22, CLDN23, CLDN24, CLDN3, CLDN4, CLDN6, CLDN7, CLDN9, CLDND1, CLDND2, CLEC11A, CLEC14A, CLEC1A, CLEC4GP1, CLEC5A, CLGN, CLHC1, CLIC2, CLIC3, CLIC4, CLIC6, CLINT1, CLIP1,
CLIP2, CLK1, CLK2, CLK4, CLN3, CLN5, CLN6, CLN8, CLNS1A, CLOCK, CLP1, CLPB, CLPP, CLPS, CLPSL2, CLPTM1, CLPX, CLSPN, CLSTN1, CLSTN3, CLTA, CLTB, CLTC, CLTCL1, CLU,
CLUH, CLVS1, CLVS2, CLYBL, CMAS, CMBL, CMC1, CMC2, CMC4, CMIP, CMKLR2, CMPK1, CMPK2, CMSS1, CMTM1, CMTM3, CMTM5, CMTM6, CMTM7, CMTM8, CMTR1, CMTR2, CMYA5, CNBP, CNDP2,
CNEP1R1, CNFN, CNIH1, CNIH3, CNIH4, CNKSR2, CNKSR3, CNMD, CNN1, CNN3, CNNM1, CNNM2, CNNM3, CNOT1, CNOT10, CNOT11, CNOT2, CNOT3, CNOT4, CNOT6L, CNOT7, CNOT8, CNOT9, CNP, CNPPD1,
CNPY1, CNPY2, CNPY3, CNPY4, CNR1, CNRIP1, CNST, CNTD1, CNTFR, CNTLN, CNTN4, CNTN5, CNTNAP2, CNTNAP5, COA1, COA3, COA4, COA5, COA6, COA7, COA8, COBL, COBLL1, COCH, COG1,
COG2, COG3, COG4, COG5, COG6, COG7, COG8, COIL, COL11A1, COL12A1, COL13A1, COL14A1, COL15A1, COL1A1, COL1A2, COL20A1, COL21A1, COL22A1, COL23A1, COL24A1, COL25A1, COL26A1, COL2A1, COL4A1, COL4A2,
COL4A3, COL4A4, COL4A5, COL4A6, COL5A1, COL5A2, COL6A4P1, COL7A1, COL8A1, COL9A3, COLEC12, COLGALT2, COMMD10, COMMD2, COMMD3, COMMD3-BMI1, COMMD5, COMMD6, COMMD7, COMMD8, COMMD9, COMT, COMTD1, COP1, COPA,
COPB1, COPB2, COPG1, COPS2, COPS3, COPS4, COPS5, COPS6, COPS7A, COPS7B, COPS8, COPZ1, COPZ2, COQ10A, COQ10B, COQ2, COQ3, COQ4, COQ5, COQ6, COQ7, COQ8A, COQ8B, COQ9, CORIN,
CORO1A, CORO1C, CORO2A, CORO2B, CORO7, CORO7-PAM16, CORT, COX11, COX15, COX16, COX17, COX18, COX19, COX20, COX4I1, COX5A, COX5B, COX6A1, COX6A2, COX6C, COX7A2, COX7A2L, COX7B, COX7C, COX8A,
COXFA4, COXFA4L2, COXFA4L3, CPA1, CPA2, CPA4, CPA5, CPAP, CPD, CPE, CPEB1, CPEB2, CPEB3, CPLANE1, CPLX2, CPNE1, CPNE2, CPNE3, CPNE4, CPNE8, CPNE9, CPOX, CPPED1, CPQ, CPS1,
CPSF1, CPSF2, CPSF3, CPSF4, CPSF6, CPSF7, CPT1A, CPT1C, CPT2, CPVL, CPXM1, CR1L, CR2, CRABP2, CRACDL, CRACR2A, CRACR2B, CRADD, CRAT, CRB3, CRBN, CRCP, CREB1, CREB3L1, CREB3L2,
CREBBP, CREBL2, CREBRF, CREBZF, CREG1, CREG2, CRELD1, CREM, CRH, CRHBP, CRHR2, CRIP3, CRIPT, CRIPTO, CRISPLD1, CRK, CRKL, CRLF3, CRLS1, CRMP1, CRNDE, CROCCP2, CROT, CRPPA, CRTAP,
CRTC1, CRTC3, CRX, CRY1, CRYAB, CRYBA2, CRYBB2P1, CRYBG1, CRYBG2, CRYL1, CRYM, CRYZ, CRYZL1, CS, CSAD, CSDE1, CSE1L, CSF2RB, CSGALNACT1, CSKMT, CSMD1, CSMD3, CSNK1A1, CSNK1A1L, CSNK1G1,
CSNK1G3, CSNK2A2, CSPG4, CSPG5, CSPP1, CSRNP1, CSRNP2, CSRNP3, CSRP2, CST3, CST6, CSTF1, CSTF2, CSTF2T, CSTF3, CSTPP1, CTBP1, CTBP1-DT, CTBS, CTC1, CTCF, CTDNEP1, CTDP1, CTDSP1, CTDSPL,
CTDSPL2, CTF1, CTH, CTHRC1, CTNNA1, CTNNA2, CTNNAL1, CTNNB1, CTNNBIP1, CTNNBL1, CTNND1, CTNND2, CTNS, CTPS1, CTPS2, CTR9, CTSA, CTSC, CTSD, CTSH, CTSK, CTSL, CTSL3P, CTTN, CTTNBP2,
CTTNBP2NL, CTU1, CTU2, CTXN1, CTXN2, CUEDC2, CUL1, CUL2, CUL3, CUL4A, CUL5, CUL7, CUL9, CUTC, CUX1, CUX2, CUZD1, CWC22, CWC25, CWC27, CWF19L2, CWH43, CXADR, CXCL1, CXCL12,
CXCL2, CXCL5, CXCL6, CXCL8, CXCR4, CXCR5, CXCR6, CXorf38, CXorf58, CXXC1, CXXC1P1, CXXC4, CYB561A3, CYB561D1, CYB561D2, CYB5A, CYB5B, CYB5D1, CYB5D2, CYB5R1, CYB5R3, CYB5R4, CYB5R5, CYBA, CYBRD1,
CYC1, CYCS, CYFIP1, CYP11A1, CYP1A1, CYP1B1, CYP20A1, CYP24A1, CYP26A1, CYP27A1, CYP27B1, CYP2A6, CYP2E1, CYP2R1, CYP2U1, CYP46A1, CYP4V2, CYP4X1, CYP51A1, CYP7B1, CYRIB, CYS1, CYSTM1, CYTH1, CYTH2,
CYTH4, CYTIP, CYYR1, D21S2088E, D2HGDH, DAAM1, DAAM2, DAB1, DAB2, DAB2IP, DACH2, DACT1, DACT2, DACT3, DAD1, DAG1, DAGLB, DALRD3, DANCR, DAOA, DAP, DAP3, DAPK1, DAPK2, DAPK3,
DAPL1, DARS1, DARS2, DAZAP1, DAZAP2, DBF4, DBF4B, DBH, DBIL5P2, DBNDD1, DBNL, DBR1, DBT, DBX2, DCAF10, DCAF11, DCAF12, DCAF13, DCAF15, DCAF16, DCAF17, DCAF4, DCAF5, DCAF6, DCAF7,
DCAF8, DCAKD, DCBLD1, DCBLD2, DCC, DCDC1, DCDC2B, DCHS2, DCK, DCLK2, DCLRE1A, DCLRE1B, DCLRE1C, DCP1A, DCP1B, DCP2, DCPH1, DCPS, DCTD, DCTN1, DCTN2, DCTN4, DCTN5, DCTN6, DCTPP1,
DCUN1D1, DCUN1D2, DCUN1D3, DCUN1D4, DCUN1D5, DCX, DCXR, DDA1, DDAH1, DDB1, DDB2, DDHD1, DDHD2, DDI2, DDIAS, DDIT3, DDIT4, DDIT4L, DDN, DDRGK1, DDX1, DDX11, DDX17, DDX18, DDX19A,
DDX19B, DDX20, DDX21, DDX23, DDX24, DDX25, DDX27, DDX28, DDX31, DDX39A, DDX3X, DDX3Y, DDX41, DDX42, DDX46, DDX47, DDX5, DDX50, DDX51, DDX54, DDX55, DDX59, DDX6, DDX60, DEAF1,
DECR1, DECR2, DEDD, DEDD2, DEF6, DEF8, DEFA6, DEGS1, DELE1, DENND11, DENND1A, DENND1B, DENND1C, DENND2A, DENND2B, DENND2C, DENND4A, DENND5A, DENND5B, DENND6A, DENND6B, DENR, DEPDC1, DEPDC1B, DEPDC4,
DEPDC5, DEPDC7, DEPTOR, DERA, DERL1, DERL2, DERL3, DESI1, DESI2, DET1, DEUP1, DFFA, DFFB, DGAT1, DGAT2, DGCR5, DGCR6, DGKE, DGKG, DGKH, DGKI, DGKK, DGKZ, DGLUCY, DGUOK,
DHCR24, DHDDS, DHDH, DHFR, DHFR2, DHH, DHPS, DHRS1, DHRS11, DHRS12, DHRS13, DHRS2, DHRS3, DHRS4, DHRS4-AS1, DHRS4L1, DHRS7, DHRS7B, DHRSX, DHX15, DHX29, DHX30, DHX33, DHX34, DHX35,
DHX36, DHX38, DHX40, DHX57, DHX8, DHX9, DIABLO, DIAPH1, DIAPH2, DIAPH3, DICER1, DICER1-AS1, DIMT1, DIO3, DIO3OS, DIP2B, DIPK1A, DIPK1B, DIPK1C, DIPK2A, DIRAS1, DIRAS2, DIRAS3, DIS3, DIS3L,
DISC1, DISP3, DIXDC1, DKC1, DKFZP434J0226, DKK1, DKK2, DKK3, DKK4, DKKL1, DLAT, DLD, DLEC1, DLEU1, DLEU2, DLEU7, DLG1, DLG2, DLG5, DLGAP1, DLGAP5, DLK2, DLL4, DLST, DLX1,
DLX2, DLX3, DLX4, DLX6, DMAC2, DMAC2L, DMAP1, DMBX1, DMC1, DMPK, DMRT1, DMRT3, DMRTA1, DMRTA2, DMTF1, DMXL1, DMXL2, DNA2, DNAAF11, DNAAF19, DNAAF2, DNAAF3, DNAAF4-CCPG1, DNAAF5, DNAAF6,
DNAAF8, DNAAF9, DNAH1, DNAH10, DNAH11, DNAH14, DNAH3, DNAH5, DNAH6, DNAH7, DNAH8, DNAI1, DNAI7, DNAJA1, DNAJA2, DNAJA3, DNAJA4, DNAJB1, DNAJB11, DNAJB12, DNAJB14, DNAJB2, DNAJB4, DNAJB5, DNAJB6,
DNAJB9, DNAJC1, DNAJC10, DNAJC11, DNAJC14, DNAJC15, DNAJC16, DNAJC17, DNAJC19, DNAJC2, DNAJC21, DNAJC22, DNAJC24, DNAJC25, DNAJC25-GNG10, DNAJC27, DNAJC27-AS1, DNAJC28, DNAJC3, DNAJC30, DNAJC4, DNAJC6, DNAJC7, DNAJC8, DNAJC9,
DNAJC9-AS1, DNAL1, DNASE1L1, DNASE1L2, DNASE2, DND1, DNER, DNM1, DNM1L, DNM2, DNM3, DNMBP, DNMT1, DNMT3A, DNMT3B, DNPH1, DNTTIP2, DOC2GP, DOCK1, DOCK11, DOCK4, DOCK5, DOCK7, DOCK8, DOCK8-AS1,
DOHH, DOK1, DOK4, DOK5, DOK6, DOLK, DOLPP1, DONSON, DOP1A, DORIP1, DPAGT1, DPCD, DPEP3, DPF2, DPF3, DPH2, DPH3, DPH5, DPH6, DPH7, DPM1, DPM2, DPP10, DPP3, DPP4,
DPP8, DPP9, DPPA2, DPPA4, DPY19L1, DPY19L2P3, DPY19L3, DPY19L4, DPY30, DPYD, DPYSL2, DPYSL5, DR1, DRAM1, DRAM2, DRAP1, DRC10, DRC2, DRC8, DRD3, DRG1, DRG2, DROSHA, DSC2, DSC3,
DSCC1, DSCR4, DSCR8, DSCR9, DSE, DSEL, DSG2, DSN1, DSP, DSTYK, DTD2, DTL, DTNB, DTNBP1, DTWD1, DTWD2, DTX1, DTX3L, DTX4, DTYMK, DUOX1, DUOX2, DUOXA1, DUOXA2, DUS2

Gene list: CHD7
chromodomain helicase DNA binding protein 7. This gene encodes a protein that contains several helicase family domains. Mutations in this gene have been found in some patients with the CHARGE syndrome. [provided by RefSeq, Jul 2008] (NCBI Entrez Gene Database, 55636)
Link: http://www.ncbi.nlm.nih.gov/gene/55636
